MAD2L1 (Homo sapiens): relations recorded in curated interaction databases

MAD2L1 interacts with AAR2 (BioGRID) [PMID 28561026]; ABCF2 (IntAct/BioGRID) [PMID 26496610]; ABL2 (BioGRID) [PMID 33961781]; ACTR6 (BioGRID) [PMID 33961781]; ADAM10 (BioGRID) [PMID 11741929]; ADAM15 (BioGRID) [PMID 11741929]; ADAM17 (BIND/IntAct/BioGRID/HPRD) [PMID 10527948, 11741929]; ADNP (BioGRID) [PMID 33961781]; ADNP2 (BioGRID) [PMID 33961781]; ANAPC1 (IntAct/BioGRID) [PMID 26496610, 26986935, 27509861, 33961781]; ANAPC10 (IntAct) [PMID 27509861]; ANAPC11 (IntAct) [PMID 27509861]; ANAPC13 (IntAct) [PMID 27509861]; ANAPC15 (IntAct) [PMID 27509861]; ANAPC16 (IntAct/BioGRID) [PMID 27509861, 33961781]; ANAPC2 (IntAct/DIP/BioGRID/HPRD) [PMID 9637688, 11438673, 17443186, 27509861, 33961781]; ANAPC4 (IntAct/DIP/BioGRID) [PMID 21335556, 21926987, 23007648, 23160376, 23288039, 24151075 and 10 more]; ANAPC5 (IntAct/BioGRID) [PMID 27509861, 33961781]; ANAPC7 (IntAct/BioGRID) [PMID 26986935, 27509861, 33961781]; APC (BioGRID) [PMID 9637688]; APEX2 (BioGRID) [PMID 33961781]; APP (BioGRID) [PMID 21832049]; ARAF (BioGRID) [PMID 29777862]; ARFGAP2 (BioGRID) [PMID 35271311]; ARGLU1 (IntAct) [PMID 30698747].
MAD2L1 interacts with ARNT (BioGRID) [PMID 33961781]; ATF7IP (BioGRID) [PMID 33961781]; ATXN3 (BioGRID) [PMID 30455355]; AURKA (BioGRID) [PMID 32989298]; BAG5 (IntAct/BioGRID) [PMID 25036637]; BCL7C (IntAct/BioGRID) [PMID 26496610]; BDH2 (BioGRID) [PMID 33961781]; BOD1L1 (BioGRID) [PMID 33961781]; BPTF (BioGRID) [PMID 33961781]; BRD4 (BioGRID) [PMID 32416067]; BSG (IntAct/BioGRID) [PMID 26496610]; BTF3 (BioGRID) [PMID 24981860]; BUB1 (BioGRID) [PMID 25422469, 25669885]; BUB1B (IntAct/DIP/BioGRID/HPRD) [PMID 11535616, 20212161, 20512932, 21300909, 21525009, 21772247 and 19 more]; BUB3 (IntAct/DIP/BioGRID/HPRD) [PMID 11535616, 21525009, 22000412, 24151075, 25383541, 26986935 and 2 more]; C15orf39 (BioGRID) [PMID 33961781]; C1orf52 (BioGRID) [PMID 33961781]; C6orf47 (BioGRID) [PMID 33961781]; CAD (IntAct/BioGRID) [PMID 26496610]; CAPZB (BioGRID) [PMID 35271311]; CCDC88A (BioGRID) [PMID 33961781]; CCNA2 (BioGRID) [PMID 25669885]; CCNF (BioGRID) [PMID 36114006]; CDC16 (IntAct/BioGRID/HPRD) [PMID 9356466, 9628895, 20360068, 27509861, 33961781]; CDC20 (BIND/IntAct/DIP/BioGRID/HPRD) [PMID 9628895, 9637688, 9736712, 10700282, 11274370, 11438673 and 74 more].
MAD2L1 interacts with CDC23 (IntAct/BioGRID) [PMID 20360068, 27509861, 33961781]; CDC26 (IntAct/BioGRID) [PMID 25723520, 27509861, 33961781]; CDC27 (IntAct/DIP/BioGRID/HPRD) [PMID 9356466, 9628895, 9637688, 9736712, 11707408, 17443180 and 25 more]; CDYL (BioGRID) [PMID 33961781]; CENPE (DIP) [PMID 26258632]; CFTR (IntAct) [PMID 36012204]; CHD4 (BioGRID) [PMID 33961781]; CHD8 (BioGRID) [PMID 33961781]; CHD9 (BioGRID) [PMID 33961781]; CHFR (BioGRID) [PMID 18592005]; CHMP2B (IntAct/BioGRID) [PMID 26496610]; CIC (BioGRID) [PMID 33961781]; CKAP2 (BioGRID) [PMID 33961781]; CSF2RB (BIND/BioGRID/HPRD) [PMID 11551900]; CTDP1 (IntAct/BioGRID) [PMID 31240132]; CUEDC2 (BioGRID) [PMID 21743465]; CUL3 (IntAct/BioGRID) [PMID 21145461, 35563538]; CXXC1 (BioGRID) [PMID 33961781]; DAB2IP (BioGRID) [PMID 34775484]; DAXX (BioGRID) [PMID 23239745]; DCAF5 (BioGRID) [PMID 33961781]; DDX46 (BioGRID) [PMID 33961781]; DEPDC5 (IntAct/BioGRID) [PMID 32296183]; DMAP1 (BioGRID) [PMID 33961781]; DSTYK (IntAct/BioGRID) [PMID 17353931].
MAD2L1 interacts with DYNC1LI1 (IntAct) [PMID 19229290]; DYNLL1 (IntAct/BioGRID) [PMID 26496610]; E2F1 (BIND) [PMID 12808131, 15306814]; EGLN3 (BioGRID) [PMID 26972000]; EHMT1 (BioGRID) [PMID 33961781]; EHMT2 (BioGRID) [PMID 33961781]; EIF4G2 (BioGRID) [PMID 33961781]; EIF6 (IntAct) [PMID 17353931]; ELAVL1 (BioGRID) [PMID 29931370]; ELL (BioGRID) [PMID 33961781]; EPM2AIP1 (IntAct/BioGRID) [PMID 32296183, 33961781]; ERCC1 (BioGRID) [PMID 18597777]; ERCC2 (BioGRID) [PMID 18597777]; ERCC4 (BioGRID) [PMID 33961781]; ESR2 (BIND/BioGRID/HPRD) [PMID 10706629]; ESS2 (BioGRID) [PMID 33961781]; ETV6 (BioGRID) [PMID 33961781]; FANCM (BioGRID) [PMID 33961781]; FAT1 (BioGRID) [PMID 25422469]; FBXO6 (BioGRID) [PMID 30526252]; FLG2 (IntAct/BioGRID) [PMID 26496610]; FLT4 (IntAct/BioGRID) [PMID 35384245]; GAB1 (BioGRID) [PMID 33961781]; GEMIN5 (BioGRID) [PMID 33961781]; GTF2F1 (BioGRID) [PMID 33961781].
MAD2L1 interacts with GTF2F2 (BioGRID) [PMID 33961781]; H3C1 (BioGRID) [PMID 27198228]; H3C10 (BioGRID) [PMID 27198228]; H3C11 (BioGRID) [PMID 27198228]; H3C12 (BioGRID) [PMID 27198228]; H3C2 (BioGRID) [PMID 27198228]; H3C3 (BioGRID) [PMID 27198228]; H3C4 (BioGRID) [PMID 27198228]; H3C6 (BioGRID) [PMID 27198228]; H3C7 (BioGRID) [PMID 27198228]; H3C8 (BioGRID) [PMID 27198228]; HIVEP1 (BioGRID) [PMID 33961781]; HSF1 (BioGRID) [PMID 18794143]; HSPA1A (BioGRID) [PMID 32687490]; HSPA1B (BioGRID) [PMID 32687490]; HSPA7 (BioGRID) [PMID 32687490]; HSPA8 (BioGRID) [PMID 32687490]; IFT27 (IntAct) [PMID 27173435]; IGF1R (BioGRID) [PMID 36736316]; IKBKE (IntAct) [PMID 17353931]; INSR (IntAct/BioGRID/HPRD) [PMID 9092546, 32296183, 33961781, 35384245, 36736316]; IPO7 (IntAct/BioGRID) [PMID 26496610]; KAT14 (BioGRID) [PMID 33961781]; KAT2A (BioGRID) [PMID 33961781]; KATNAL2 (IntAct) [PMID 26929214].
MAD2L1 interacts with KATNIP (IntAct) [PMID 26714646]; KCTD21 (BioGRID) [PMID 31685809]; KDM2A (IntAct/BioGRID) [PMID 24981860, 33961781]; KDM3B (BioGRID) [PMID 33961781]; KEAP1 (IntAct/BioGRID) [PMID 19615732, 23382044, 25416956, 31515488, 32296183]; KIF20A (IntAct/BioGRID) [PMID 26496610, 26986935, 33961781]; KIF7 (BioGRID) [PMID 33961781]; KLHL13 (IntAct/BioGRID) [PMID 19615732]; KNL1 (DIP) [PMID 22000412]; L3MBTL2 (BioGRID) [PMID 33961781]; LBR (BioGRID) [PMID 33961781]; LIN54 (BioGRID) [PMID 33961781]; LRRK2 (IntAct) [PMID 31046837]; LUZP1 (BioGRID) [PMID 33961781]; MACF1 (IntAct/BioGRID) [PMID 26496610]; MAD1L1 (BIND/IntAct/DIP/BioGRID/HPRD) [PMID 9546394, 10660610, 11459826, 11707408, 11804586, 12006501 and 23 more]; MAD2L1BP (BIND/IntAct/BioGRID/HPRD) [PMID 12456649, 16525508, 18022368, 21666598, 21772247, 22100920 and 8 more]; MAD2L2 (IntAct/BioGRID/HPRD) [PMID 10660610, 29656893, 30111544]; MAGEB2 (IntAct) [PMID 17353931]; MAP2K3 (IntAct/BioGRID) [PMID 31980649]; MAP4K5 (BioGRID) [PMID 33961781]; MAX (BIND) [PMID 12808131]; MBD3 (BioGRID) [PMID 33961781]; MBIP (BioGRID) [PMID 33961781]; MBL2 (HPRD) [PMID 11804586].
MAD2L1 interacts with MDC1 (BioGRID) [PMID 33961781]; MED19 (BioGRID) [PMID 33961781]; MEPCE (BioGRID) [PMID 29845934]; MGA (BioGRID) [PMID 33961781]; MIER1 (BioGRID) [PMID 33961781]; MIER2 (BioGRID) [PMID 33961781]; MTA2 (BioGRID) [PMID 33961781]; MTA3 (BioGRID) [PMID 33961781]; MYC (BIND) [PMID 12808131]; NCOA2 (BioGRID) [PMID 33961781]; NDC80 (HPRD) [PMID 12351790]; NDUFS6 (BioGRID) [PMID 33961781]; NEK2 (BioGRID) [PMID 25673878]; NOL11 (BioGRID) [PMID 33961781]; NR2C2 (BioGRID) [PMID 30463901]; NSL1 (BioGRID) [PMID 20231385]; NTRK3 (IntAct/BioGRID) [PMID 35384245]; NUBP2 (BioGRID) [PMID 24981860]; NUDT5 (IntAct/BioGRID) [PMID 26496610]; NUP98 (BioGRID) [PMID 27097363]; OPHN1 (BioGRID) [PMID 33961781]; OXSR1 (IntAct/BioGRID) [PMID 23455922]; PEAK1 (BioGRID) [PMID 33961781]; PHB1 (BioGRID) [PMID 27025967]; PHF8 (BioGRID) [PMID 33961781].
MAD2L1 interacts with PLEKHA4 (BioGRID) [PMID 31091453]; PNN (BioGRID) [PMID 33961781]; POLA1 (BioGRID) [PMID 33961781]; POLA2 (BioGRID) [PMID 33961781]; PPIP5K2 (BioGRID) [PMID 33961781]; PPM1E (IntAct/BioGRID) [PMID 27880917]; PPP1R9A (IntAct/BioGRID) [PMID 26496610]; PPP2R5D (IntAct) [PMID 21666598]; PRIM1 (BioGRID) [PMID 33961781]; PRIM2 (BioGRID) [PMID 33961781]; PRKAA2 (BioGRID) [PMID 24981860]; PRKAG1 (BioGRID) [PMID 24981860]; PRR12 (BioGRID) [PMID 33961781]; PRSS8 (BioGRID) [PMID 33961781]; PSMD8 (BioGRID) [PMID 26986935]; PTP4A3 (IntAct) [PMID 17353931]; PUS3 (BioGRID) [PMID 33961781]; PYM1 (IntAct/BioGRID) [PMID 28514442, 33961781]; RAB7A (BioGRID) [PMID 34432599]; RABAC1 (BioGRID) [PMID 21988832]; RAF1 (IntAct/BioGRID) [PMID 26496610]; RBM39 (BioGRID) [PMID 28302793]; RBM41 (BioGRID) [PMID 33961781]; REV3L (BIND/BioGRID) [PMID 10660610, 20088965]; RHOBTB2 (BioGRID) [PMID 31871319].
MAD2L1 interacts with RHOV (BioGRID) [PMID 31871319]; RNF2 (BioGRID) [PMID 24457600]; RNF4 (BioGRID) [PMID 29180619]; RNF8 (BioGRID) [PMID 33961781]; RPN2 (BioGRID) [PMID 36168628]; RPS3A (IntAct/BioGRID) [PMID 26496610]; SART3 (BioGRID) [PMID 33961781]; SDCBP (IntAct/BioGRID) [PMID 25416956]; SETD1A (BioGRID) [PMID 33961781]; SETX (BioGRID) [PMID 33961781]; SF3A1 (BioGRID) [PMID 33961781]; SF3A3 (BioGRID) [PMID 33961781]; SGO2 (IntAct/BioGRID) [PMID 21666598, 33961781]; SKP2 (BioGRID) [PMID 33961781]; SLC26A4 (BioGRID) [PMID 33961781]; SLC39A7 (IntAct/BioGRID) [PMID 26496610]; SLX4 (BioGRID) [PMID 33961781]; SMARCAD1 (BioGRID) [PMID 33961781]; SMYD2 (IntAct/BioGRID) [PMID 24981860]; SPHK1 (IntAct) [PMID 25216046]; SPRTN (BioGRID) [PMID 33567341]; SRCAP (BioGRID) [PMID 33961781]; STK25 (BioGRID) [PMID 33961781]; SUPT20H (BioGRID) [PMID 33961781]; TADA2A (BioGRID) [PMID 33961781].
MAD2L1 interacts with TAF1 (BIND) [PMID 12808131]; TAF5 (BioGRID) [PMID 33961781]; TAF7 (BioGRID) [PMID 33961781]; TAF9B (BioGRID) [PMID 33961781]; TBC1D22B (IntAct) [PMID 23572552]; TBC1D32 (BioGRID) [PMID 32060556]; TEK (IntAct/BioGRID) [PMID 35384245]; TFAP4 (BioGRID) [PMID 33961781]; TIPARP (BioGRID) [PMID 35439318]; TMPRSS11B (BioGRID) [PMID 34709727]; TNFRSF1B (IntAct) [PMID 14743216]; TOR1AIP1 (IntAct/BioGRID) [PMID 26496610, 33961781]; TP73 (IntAct/BioGRID) [PMID 22340593]; TPR (IntAct/BioGRID) [PMID 24581499, 24938596, 33961781]; TPX2 (BioGRID) [PMID 33961781]; TRAP1 (BioGRID) [PMID 28678347]; TRIM24 (BioGRID) [PMID 33961781]; TRIM33 (BioGRID) [PMID 33961781]; TRIP13 (IntAct/BioGRID) [PMID 25012665, 26324890, 26986935, 29973720]; TRMT10A (IntAct/BioGRID) [PMID 26496610]; TRPS1 (BioGRID) [PMID 33961781]; TSC22D4 (IntAct/BioGRID/HPRD) [PMID 16189514, 25416956, 26186194, 28514442, 33961781]; TSR2 (BioGRID) [PMID 33961781]; TUBB (IntAct/BioGRID) [PMID 26496610]; UBD (BIND/BioGRID/HPRD) [PMID 10200259, 16495226, 25422469].
MAD2L1 interacts with UBE2C (BioGRID) [PMID 17443186]; UBR5 (BioGRID) [PMID 35217622]; UBXN4 (BioGRID) [PMID 33961781]; UTP4 (BioGRID) [PMID 33961781]; VPS72 (BioGRID) [PMID 33961781]; WDHD1 (BioGRID) [PMID 33961781]; WDR35 (IntAct/BioGRID) [PMID 26496610]; WDR43 (BioGRID) [PMID 33961781]; YEATS2 (BioGRID) [PMID 33961781]; ZBTB21 (BioGRID) [PMID 33961781]; ZCCHC8 (BioGRID) [PMID 33961781]; ZNF318 (BioGRID) [PMID 33961781]; ZNF8 (BioGRID) [PMID 33961781]; ZNHIT1 (BioGRID) [PMID 33961781]; ZRANB1 (BioGRID) [PMID 35944360]; ZSCAN29 (BioGRID) [PMID 33961781]; ZW10 (BioGRID) [PMID 15824131]; ZWINT (IntAct) [PMID 16732327]; ZZZ3 (BioGRID) [PMID 33961781].
MAD2L1 is in a complex with BUB1B (IntAct/CORUM) [PMID 11535616, 14681455, 27509861]; BUB3 (IntAct/CORUM) [PMID 11535616, 14681455, 27509861]; CDC20 (IntAct/CORUM) [PMID 10700282, 11535616, 14681455, 27509861]; MAD1L1 (IntAct/CORUM) [PMID 14681455, 15694304].